Organism: Homo sapiens
Source: miEAA, GO Annotations indirect mature

microRNAs (71):
- hsa-miR-125a-3p
- hsa-miR-1262
- hsa-miR-1281
- hsa-miR-1293
- hsa-miR-133a-3p
- hsa-miR-149-3p
- hsa-miR-185-5p
- hsa-miR-3065-5p
- hsa-miR-30a-5p
- hsa-miR-3148
- hsa-miR-3154
- hsa-miR-3175
- hsa-miR-3194-5p
- hsa-miR-323a-5p
- hsa-miR-363-5p
- hsa-miR-3934-5p
- hsa-miR-4281
- hsa-miR-4292
- hsa-miR-4306
- hsa-miR-4428
- hsa-miR-4455
- hsa-miR-4483
- hsa-miR-4530
- hsa-miR-4533
- hsa-miR-4644
- hsa-miR-4669
- hsa-miR-4675
- hsa-miR-4690-3p
- hsa-miR-4701-3p
- hsa-miR-4716-3p
- hsa-miR-4723-5p
- hsa-miR-4725-5p
- hsa-miR-4728-5p
- hsa-miR-4741
- hsa-miR-4747-5p
- hsa-miR-4772-5p
- hsa-miR-483-5p
- hsa-miR-495-3p
- hsa-miR-504-5p
- hsa-miR-5193
- hsa-miR-5196-5p
- hsa-miR-5685
- hsa-miR-5688
- hsa-miR-5698
- hsa-miR-609
- hsa-miR-6124
- hsa-miR-6736-5p
- hsa-miR-6741-5p
- hsa-miR-6742-3p
- hsa-miR-6745
- hsa-miR-6756-5p
- hsa-miR-6766-5p
- hsa-miR-6772-5p
- hsa-miR-6776-5p
- hsa-miR-6785-5p
- hsa-miR-6791-3p
- hsa-miR-6791-5p
- hsa-miR-6794-5p
- hsa-miR-6795-5p
- hsa-miR-6825-5p
- hsa-miR-6829-3p
- hsa-miR-6870-5p
- hsa-miR-6873-5p
- hsa-miR-6883-5p
- hsa-miR-6887-5p
- hsa-miR-7111-5p
- hsa-miR-7515
- hsa-miR-764
- hsa-miR-7977
- hsa-miR-8080
- hsa-miR-9500

microRNA set: negative regulation of short-term synaptic potentiation (GO:1905513)
